episodic ataxia type 6
Xenopus tropicalis, Alliance of Genome Resources disease annotations

An episodic ataxia that is characterized by nystagmus and dysarthria, and has material basis in autosomal dominant inheritance of mutation in the SLC1A3 gene.

Identifier: DOID:0050994
Synonyms: EA6; SLC1A3-RELATED CONDITION
Parent terms: is a cerebellar ataxia; is a episodic ataxia
Evidence codes: IEA electronic annotation

Associated genes (7):
- LOC100496215 (excitatory amino acid transporter 5): implicated via orthology, IEA based on Eaat1 (Dme)
- slc1a1 (solute carrier family 1 (neuronal/epithelial high affinity glutamate transporter, system Xag), member 1): implicated via orthology, IEA based on Eaat1 (Dme)
- slc1a3 (solute carrier family 1 member 3): implicated via orthology, IEA based on Eaat1 (Dme), SLC1A3 (Hsa)
- slc1a4 (solute carrier family 1 (glutamate/neutral amino acid transporter), member 4): implicated via orthology, IEA based on Eaat1 (Dme)
- slc1a5 (solute carrier family 1 member 5): implicated via orthology, IEA based on Eaat1 (Dme)
- slc1a6 (solute carrier family 1 (high affinity aspartate/glutamate transporter), member 6): implicated via orthology, IEA based on Eaat1 (Dme)
- slc1a7 (solute carrier family 1 (glutamate transporter), member 7): implicated via orthology, IEA based on Eaat1 (Dme)
